EPI-2214-1 (AKT1)
Homo sapiens, Harmonizome dataset NURSA Protein Complexes

Set type: protein complex
Association: protein-protein complex associations by identification of protein in complex recovered using IP-MS
Measurement: protein complex by immuno-precipitation followed by mass spectrometry

Genes (41):
RPL7, HSPA5, CARD10, DDX17, MYH9, SH3RF3, HSPA6, TUBB2A, TOP2B, ACTG2, MUC16, PLEKHA1, EXOSC4, TUBB4B, TUBB, MAPK8IP3, NAT10, TUBA1C, SERPINC1, HSPA2, FBXL20, NUCLEOLIN, JUP, EXOSC2, RFC5,
HNRNPU, ZBTB2, EEF1A2, ANKRD20A3P, RPL11, POLDIP3, TUBA3E, TUBB6, TOP2A, ZNF100, HSPA8, LMNA, DNMT3L, EXOSC6, HSPA1B, UBQLN4
